GO term: hydrolase activity, acting on carbon-nitrogen (but not peptide) bonds
Species: Candida dubliniensis CD36
Database: Gene Ontology annotations
Description: Catalysis of the hydrolysis of any carbon-nitrogen bond, C-N, with the exception of peptide bonds.
Identifier: GO:0016810
Parent terms: is a hydrolase activity
Child terms with annotated genes: hydrolase activity, acting on carbon-nitrogen (but not peptide) bonds, in linear amides (9); hydrolase activity, acting on carbon-nitrogen (but not peptide) bonds, in cyclic amides (3); hydrolase activity, acting on carbon-nitrogen (but not peptide) bonds, in linear amidines (3); hydrolase activity, acting on carbon-nitrogen (but not peptide) bonds, in cyclic amidines (3); deaminase activity (5)
Aspect: molecular function
Evidence codes: IEA electronic annotation

Genes annotated directly: enables, IEA (4):
CD36_70810, DAC1, DAL1, CDA2

Further genes annotated to more specific terms (19):
NIT2 HDA1 AFP99 RPD31 HST1 URA4 CD36_70340 CD36_23900 RIB1 CD36_02540 YDC1 CAR1 NAG1 CD36_07670 AAH1 CD36_22590 CD36_43940 CD36_18110 CD36_82040
